Organism: Mus musculus
Source: Rat Genome Database disease ontology annotations
Evidence codes: IMP mutant phenotype

Genes annotated directly (1):
- Cd1d1 (CD1d1 antigen): ameliorates, IMP PMID:14561706

Further genes annotated to more specific terms (217):
Ace, Acp5, Adamts13, Adipoq, Ager, Agtr2, Anxa1, Anxa3, Apoa1, Apoc3, Aspm, Bank1, Blk, Bltp3a, C1qa, C1qb, C1qc, C2, C3, C3ar1, C4a, C4b, C5ar1, Ca1, Ca2,
Card11, Cast, Cat, Ccl2, Ccl3, Ccl4, Ccr1, Ccr3, Ccr5, Cd226, Cd4, Cd40, Cd40lg, Cd46, Cd80, Cdkn1a, Cfb, Cfh, Chaf1a, Chek2, Ciita, Clec16a, Clu, Col1a1, Cr2,
Crp, Csf1, Csk, Ctla4, Cx3cr1, Cxcr2, Cybb, Cyp1a1, Ddx3x, Def6, Dnase1, Dnase1l3, Dnase2a, Dnmt1, Egf, Eln, Eng, Ep300, Epor, Esr2, Ets1, F2, Fas, Fcgr2b, Fcgr3,
Fcgr4, Gadd45a, Gm53191, Gstm1, H2-Aa, H2-Ab1, H2-Eb1, Hspa1a, Hspa1l, Hspd1, Ifih1, Ifng, Ikzf1, Ikzf3, Il10, Il12b, Il13, Il17a, Il18, Il1b, Il1rn, Il2, Il21, Il21r, Il23r,
Il4, Il5, Il6, Ina, Inpp5d, Irak4, Irf5, Irf8, Itgam, Jak1, Jak2, Jazf1, Junb, Klkb1, Lbr, Ldlr, Lyn, Man2a1, Mbl2, Mefv, Mims2, Mir125a, Mir146, Mir196a-2, Mir23b,
Mki67, Mmd, Mmp1a, Mmp1b, Mmp2, Mmp9, Mpo, mt-Atp6, Mta2, Mtor, Muc20, Nat2, Ncf1, Nod2, Nos2, Nr3c1, Ogg1, Otub1, P2ry12, Parp1, Pcnx3, Pdcd1, Pgf, Phrf1, Pik3cg,
Pld4, Polb, Pparg, Ppp2r2b, Prdm1, Prf1, Prl, Ptgs2, Ptpn22, Ptprc, Pxk, Rasgrp1, Rasgrp3, Rassf5, Rc3h1, Retn, Ro60, Rpl12, Rpl14, Rxra, Samhd1, Sell, Selp, Serping1, Sftpd,
Sh2b3, Slc11a1, Slc15a4, Snrnp70, Snrpc, Snrpd1, Snrpd2, Snrpd3, Snrpe, Socs1, Sod2, Stat1, Stat4, Stat6, Sting1, Syngr1, Tab2, Tab3, Tap2, Tcf7, Tcra, Tert, Tfpi, Thbd, Tlr4,
Tlr5, Tlr7, Tlr9, Tnf, Tnfaip3, Tnfrsf11b, Tnfrsf13b, Tnfrsf1a, Tnfrsf1b, Tnfsf4, Tnip1, Traf3ip2, Trex1, Unc93b1, Vcam1, Vim, Ywhab

Disease: lupus erythematosus
An autoimmune disease that is characterized by a constellation of findings that include elevated antibodies to nuclear antigens, antiphospholipids, low complement levels, ulcers, non-scarring alopecia, renal or neurologic damage, and low white blood cell and platelet counts, has symptom rashes, fatigue, arthritis, hair loss, seizures, and symptoms related to affected organs.
Identifier: DOID:8857
Synonyms: lupus
Parent terms: is a autoimmune disease of musculoskeletal system
Child terms with annotated genes: cutaneous lupus erythematosus (14); systemic lupus erythematosus (211)
